regulation of extracellular matrix organization
Macaca mulatta, Gene Ontology annotations

Any process that modulates the frequency, rate or extent of extracellular matrix organization.

Identifier: GO:1903053
Synonyms: regulation of extracellular matrix organisation
Parent terms: is a regulation of cellular component organization
Regulates: regulates extracellular matrix organization
Child terms with annotated genes: regulation of extracellular matrix constituent secretion (6); regulation of extracellular matrix disassembly (19); regulation of extracellular matrix assembly (8); negative regulation of extracellular matrix organization (12); positive regulation of extracellular matrix organization (21); regulation of collagen fibril organization (6)
Aspect: biological process
Evidence codes: IBA biological aspect of ancestor; IEA electronic annotation

Genes annotated directly (4):
- PRDM5 (PR/SET domain 5): involved in, IEA
- ANGPTL7 (angiopoietin like 7): involved in, IBA; IEA
- RECK (reversion inducing cysteine rich protein with kazal motifs): involved in, IEA
- ZNF469 (zinc finger protein 469): involved in, IEA

Further genes annotated to more specific terms (36):
PDPN, TNFRSF1A, GDPD2, POPDC1, CST3, EFEMP2, NOTCH1, FAP, FSCN1, IL6, IER3IP1, ZNF346, DPP4, CHADL, TIMP3, RIC1, TGFBR3, CLASP1, RB1, AGT, MELTF, SMAD4, PLAUR, COLGALT1, BMP2,
EMILIN1, DDR1, DDR2, ADTRP, RGCC, CARMIL2, TGFB2, PLAU, TNXB, CLASP2, SMAD3
